Organism: Homo sapiens
Source: Gene Ontology annotations
Aspect: molecular function
Evidence codes: IBA biological aspect of ancestor; IDA direct assay; IEA electronic annotation; IMP mutant phenotype; ISS sequence or structural similarity

Genes annotated directly (18):
- TTYH1 (tweety family member 1): enables, IBA
- TTYH2 (tweety family member 2): enables, IBA
- TTYH3 (tweety family member 3): enables, IDA PMID:16219661; IBA
- BEST3 (bestrophin 3): enables, IDA PMID:12907679
- ANO9 (anoctamin 9): enables, IMP PMID:22946059
- ANO4 (anoctamin 4): enables, IDA PMID:22946059
- ANO5 (anoctamin 5): enables, IDA PMID:22946059
- CLCA1: enables, IEA; IBA
- ANO2 (anoctamin 2): enables, IDA PMID:19474308; IDA PMID:21984732; IBA
- CLCA4: enables, IEA; IBA
- ANO6 (anoctamin 6): enables, IMP PMID:22946059
- ANO7 (anoctamin 7): enables, IDA PMID:22946059
- ANO8 (anoctamin 8): enables, IMP PMID:22946059
- CLCA2: enables, IEA; IBA
- BEST4 (bestrophin 4): enables, IDA PMID:12907679
- ANO1 (anoctamin 1): enables, IDA PMID:21984732; IMP PMID:22178883; IMP PMID:22946059; IMP PMID:37253099; 3 more
- ANO10 (anoctamin 10): enables, IDA PMID:22946059
- BEST1 (bestrophin 1): enables, IDA PMID:11904445; IDA PMID:12907679; IMP PMID:18179881; IDA PMID:18400985; 5 more

Shown not to apply (7):
- ANO6 : enables, IDA PMID:21984732
- ANO7 : enables, IDA PMID:21984732; IDA PMID:22075693
- ANO9 : enables, IDA PMID:21984732; IDA PMID:22178883
- ANO3 (anoctamin 3): enables, IDA PMID:21984732
- ANO10 : enables, IDA PMID:21984732
- ANO8 : enables, IDA PMID:21984732; IDA PMID:22178883
- ANO5 : enables, IDA PMID:22075693

GO term: intracellularly calcium-gated chloride channel activity
Enables the transmembrane transfer of chloride by a channel that opens in response to stimulus by a calcium ion or ions. Transport by a channel involves catalysis of facilitated diffusion of a solute (by an energy-independent process) involving passage through a transmembrane aqueous pore or channel, without evidence for a carrier-mediated mechanism.
Identifier: GO:0005229
Synonyms: intracellular calcium activated chloride channel activity
Parent terms: is a chloride channel activity; is a ligand-gated monoatomic anion channel activity; is a intracellularly calcium-gated channel activity
